Set: PMC2943625-supp Gkq287 SupplResults.xls-Result Trips AR-Target Gene Symbol AR
Species: Homo sapiens
Database: Enrichr library Rummagene transcription factors
Study: PMC2943625
Set type: gene sets mined from supplementary tables of open-access papers
Resource: https://rummagene.com/

Genes (45):
MYLK, MYL9, ACP3, CASP2, KLK15, PGC, ACACA, ODC1, ACTG2, FGF8, INSIG1, ME1, NCOA6, ACACB, FGF2, FASN, KLKB1, FGF13, KLK1, PIK3R3, MUC1, PIGR, AVP, ECM1, NOL3,
BCL2, LIFR, DHCR24, HMGCS2, VEGFA, NFKBIA, FN1, BCHE, NDRG1, MSMB, NKX3-1, KLK14, HOXC8, ACTA2, TPM1, SREBF1, RARA, TMPRSS2, PLAU, IGFBP5
